Transcription factor: ZNF578 (zinc finger protein 578)
Species: Homo sapiens
Database: ChEA3 tissue library, retina
Content: genes co-expressed with the factor in samples of this tissue

Co-expressed genes (300):
WBP2NL, ZNF568, EFCAB6, ZFP14, METTL25, DDX25, HTR4, TADA2A, DNAH9, ZNF264, PTH2R, HYDIN, WNK3, NAPG, SLC7A14, ZNF583, SPATA7, ZNF470, ANKRD26P3, WDR7, ZNF625, ZNF791, BCLAF3, MCF2L2, ZNF780B,
ZNF880, CCDC91, TMEM220, ZNF136, SNTG2, CDKL5, ZIM2, BACH1, CEP112, TCEANC, DNAH7, FLT1, ZNF91, ASAH2B, ZNF780A, ANKRD12, ZNF418, RP11-439M15.1, CCDC148, DMD, ARHGEF9, ZNF439, CDH12, ZNF649, TRMT9B,
LRRC49, CEP192, LINC02693, FGGY, PRDM5, SCD5, ZNF208, ZNF573, ZC3H6, MUPP, ZNF544, NFATC3, CLIC5, ZNF844, PKD2L1, SYNE3, ZNF728, SAMSN1, SCAPER, ZNF564, HUNK, CFAP47, SNRK, RALGAPA1, HACE1,
PCDH15, ZNF626, SLC4A10, HSF5, LYRM7, TRAPPC2, CD47, NELL1, PKD1L1, DYRK1A, WDR31, ZNF570, IGSF11, GAD2, PPM1K, BRWD1, TIAM1, ABCA13, PKHD1, TNR, DOK6, DEFA5, CCSER1, LRRC37A3, AK9,
DPY19L2P2, SPEF2, NEGR1, ALDH2, CHURC1, ZNF772, PPP1R16B, GABRA1, NEK1, ARSG, SVOPL, RIC8B, SFMBT2, ULK4, LYST, TMEM67, PRKD3, HYDIN2, PARGP1, NEK10, ZNF543, EML6, DNAI7, DISC1, RGS9,
BBS9, GABRB3, HMGCLL1, DNAAF4, SYNE1, USP16, ZNF577, DENND4A, CATSPERE, LSAMP, GPR137C, CSPP1, RIMS2, WDR17, PPP2R2B, LRRC4C, CCDC7, FRMD3, XIAP, THSD7B, DNM3, TRAJ5, SLC9C2, USH2A, AGTPBP1,
FRY, GRIA3, GPM6B, BCO2, YPEL2, SLC11A2, CDKL3, ZNF782, CHST9, CHD6, PAH, MTUS1, AF165138.7, FGD4, LIFR, FAM135B, SEC14L3, CNTN4, TTBK2, GPR75, TMEM232, GUCY2F, GPLD1, ZNF549, CAMSAP1,
LETM1P2, EXOC6, CNKSR2, RYR2, MTMR7, BRD10, SLC35A5, DNAH2, FMN1, DGKE, MATN1, RANBP17, ZNF254, PWWP2AP1, CSMD1, LRRC37A2, DNAL1, CACNA1F, ZNF560, ZNF529, KRABD2, NEXMIF, DIPK1C, CFAP43, SYBU,
ICA1L, PIK3R3, CHD9, SLC8A1, RAD54B, SDCCAG8, ANKAR, FGF14, FAM169A, PLA2G4C, RBP3, ANKRD42, CCDC66, SV2B, RP11-849F2.7, HEATR5B, ZNF542P, ATF7IP2, ZNF268, PRELID2, PTPRT, RP4-791K14.2, DGKI, CPEB3, RP11-726G1.1,
BCAS3, ZNF717, PCCA, CCDC180, PEG3, HERC3, BDH1, TRPV1, LINS1, MINAR1, SLC4A7, ZNF229, ZNF835, DNAH6, SYDE2, TJP2, RIC3, CASP8AP2, RGPD3, TRGV9, RGS1, FSBP, ADCY2, SPP1, GRK4,
CLEC16A, FUNDC2P3, TMEM196, TBC1D32, DNAI4, OR5P3, FRMPD2B, ANO2, CATSPERT, STPG2, ZNF546, SBSPON, THEM4, POFUT3, PDE6A, SERF1A, ITSN1, CA10, AIPL1, DPY19L1P1, NKAPL, AMY2B, ZNF333, RASSF2, GLDN,
AL356053.1, ATE1, SPARCL1, PHLPP2, ELMOD1, GPR179, SIPA1L2, OR5E1P, SLC1A2, CTNNA2, CNBD2, DMAC2L, GAD1, ABCA10, ALG10B, HYCC2, HERC2P3, FRMPD2, TMEM215, CFAP221, YIPF4, C22orf39, CCDC171, LRRC63, GAN
